Organism: Homo sapiens
Source: Harmonizome dataset Pathway Commons Protein-Protein Interactions
Set type: interacting protein
Association: protein-protein associations from low-throughput or high-throughput protein-protein interaction data
Measurement: association by data aggregation

Genes (7):
- APP (amyloid beta precursor protein)
- CD14 (CD14 molecule)
- HTT (huntingtin)
- NRF1 (nuclear respiratory factor 1)
- SMAD2 (SMAD family member 2)
- UBC (ubiquitin C)
- ZDHHC17 (zDHHC palmitoyltransferase 17)

Gene list: ARFGAP3
ADP-ribosylation factor GTPase activating protein 3. The protein encoded by this gene is a GTPase-activating protein (GAP) that associates with the Golgi apparatus and regulates the early secretory pathway of proteins. The encoded protein promotes hydrolysis of ADP-ribosylation factor 1 (ARF1)-bound GTP, which is required for the dissociation of coat proteins from Golgi-derived membranes and vesicles. Dissociation of the coat proteins is a prerequisite for the fusion of these vesicles with target compartments. The activity of this protein is sensitive to phospholipids. Multiple transcript variants encoding different isoforms have been found for this gene. This gene was originally known as ARFGAP1, but that is now the name of a related but different gene. [provided by RefSeq, Nov 2008] (NCBI Entrez Gene Database, 26286)
Link: http://www.ncbi.nlm.nih.gov/gene/26286
